Organism: Rattus norvegicus
Source: Gene Ontology annotations
Aspect: cellular component
Evidence codes: IBA biological aspect of ancestor; IDA direct assay; IEA electronic annotation; ISO sequence orthology; ISS sequence or structural similarity; NAS non-traceable author statement

Genes annotated directly (51):
- Aspm (assembly factor for spindle microtubules): located in, IDA PMID:17534152
- Atf4 (activating transcription factor 4): colocalizes with, IEA | located in, IEA; ISO
- Aurka (aurora kinase A): is active in, IBA | located in, IDA PMID:12124350; IEA; ISO
- Azin1 (antizyme inhibitor 1): located in, IDA PMID:17667942
- Bloc1s2 (biogenesis of lysosomal organelles complex-1, subunit 2): located in, IDA PMID:17552904; IEA; ISO
- Ccne1 (cyclin E1): located in, IDA PMID:15514162
- Cdc20 (cell division cycle 20): located in, IDA PMID:19167333; IEA; ISO
- Cep250 (centrosomal protein 250): is active in, IBA; ISO | located in, IEA; ISO
- Cep63 (centrosomal protein 63): is active in, IBA; ISO | located in, ISS; IEA; ISO
- Cep78 (centrosomal protein 78): is active in, IBA; ISO | located in, IEA; ISO
- Cep95 (centrosomal protein 95): located in, IEA; ISS; ISO
- Cep97 (centrosomal protein 97): is active in, IBA; ISO | located in, IEA; ISO
- Cetn2 (centrin 2): is active in, IBA | located in, IDA PMID:9665797; IEA; ISO
- Cirsr (corepressor of RBPJ and splicing regulator): colocalizes with, IEA | located in, IEA; ISO
- Cpeb1 (cytoplasmic polyadenylation element binding protein 1): located in, IDA PMID:21865454
- Csnk1d (casein kinase 1, delta): located in, IDA PMID:12270714; IEA; ISO
- Dcaf1 (DDB1 and CUL4 associated factor 1): is active in, ISO | located in, IEA
- Dctn2 (dynactin subunit 2): is active in, IBA | located in, IDA PMID:8647893; IEA; ISO
- Disc1 (DISC1 scaffold protein): is active in, IBA | located in, IDA PMID:16299498; IDA PMID:17035248; IEA; ISO
- Dnaaf4 (dynein axonemal assembly factor 4): located in, IDA PMID:23300604
- Dnm2 (dynamin 2): located in, IDA PMID:15048127; IDA PMID:23994472; IEA; ISO
- Dync1li1 (dynein cytoplasmic 1 light intermediate chain 1): is active in, IBA | located in, IDA PMID:21169557; ISO
- Dync1li2 (dynein, cytoplasmic 1 light intermediate chain 2): is active in, IBA | located in, IDA PMID:21169557; IEA; ISO
- Dzank1 (double zinc ribbon and ankyrin repeat domains 1): located in, IDA PMID:26485514; ISO
- Fbxo31 (F-box protein 31): located in, IEA | part of, IDA PMID:23469015
- Glyatl2 (glycine-N-acyltransferase-like 2): located in, IDA PMID:10194414; NAS PMID:10194414; NAS PMID:10470852; IEA
- Gnai1 (G protein subunit alpha i1): located in, IDA PMID:17635935; IEA; ISO
- Gpatch11 (G patch domain containing 11): is active in, IBA; ISO
- Hdac6 (histone deacetylase 6): located in, IDA PMID:19167333; IEA; ISO
- Id1 (inhibitor of DNA binding 1): located in, IDA PMID:19167333
- Jtb (jumping translocation breakpoint): colocalizes with, ISS; IBA; IEA | located in, IEA; ISO
- Lzts2 (leucine zipper tumor suppressor 2): located in, IDA PMID:17351128; IEA
- Map7d2 (MAP7 domain containing 2): located in, IDA PMID:35470240; IEA; ISO
- Ndc80 (NDC80 kinetochore complex component): is active in, IEA; ISO | located in, IEA
- Ndel1 (nudE neurodevelopment protein 1-like 1): is active in, IBA | located in, IDA PMID:17035248; IEA; ISO
- Nme1 (NME/NM23 nucleoside diphosphate kinase 1): located in, IDA PMID:11139339
- Orc2 (origin recognition complex, subunit 2): located in, ISO | part of, IEA
- Pcm1 (pericentriolar material 1): colocalizes with, IEA | located in, IEA; ISO
- Pde4d (phosphodiesterase 4D): located in, IDA PMID:11134006; IEA; ISO
- Pde4dip (phosphodiesterase 4D interacting protein): is active in, IBA | located in, IDA PMID:11134006; IEA; ISO
- Plk1 (polo-like kinase 1): is active in, IBA; ISO | located in, ISS; IEA; ISO
- Plk2 (polo-like kinase 2): is active in, IBA | located in, ISS; ISO
- Pqbp1 (polyglutamine binding protein 1): located in, IDA PMID:23994472
- Prkcb (protein kinase C, beta): located in, IDA PMID:14594954
- Rab11a (RAB11a, member RAS oncogene family): colocalizes with, IEA | located in, ISS; ISO
- Rgs14 (regulator of G-protein signaling 14): located in, IDA PMID:16870394; IEA; ISO
- Trim69 (tripartite motif-containing 69): is active in, IEA; ISO | located in, IEA
- Usp2 (ubiquitin specific peptidase 2): located in, IDA PMID:10938131
- Usp33 (ubiquitin specific peptidase 33): located in, IEA; ISO | part of, IEA
- Usp9x (ubiquitin specific peptidase 9, X-linked): is active in, IEA; ISO
- Zfp365 (zinc finger protein 365): located in, IEA | part of, IEA

Genes annotated directly: is active in, IBA | located in, ISO (20):
- Als2 (alsin Rho guanine nucleotide exchange factor ALS2)
- Cep164 (centrosomal protein 164)
- Cep19 (centrosomal protein 19)
- Dynlrb1 (dynein light chain roadblock-type 1)
- Entr1 (endosome associated trafficking regulator 1)
- Entr1l1 (endosome associated trafficking regulator 1 like 1)
- Entr1l2 (endosome associated trafficking regulator 1 like 2)
- Entr1l3 (endosome associated trafficking regulator 1 like 3)
- Fbxw11 (F-box and WD repeat domain containing 11)
- Hook2 (hook microtubule-tethering protein 2)
- Ift25 (intraflagellar transport 25)
- Kiaa0586 (KIAA0586 homolog)
- Ppp2r3c (protein phosphatase 2, regulatory subunit B'', gamma)
- Sac3d1 (SAC3 domain containing 1)
- Spatc1l (spermatogenesis and centriole associated 1-like)
- Spice1 (spindle and centriole associated protein 1)
- Ssna1 (SS nuclear autoantigen 1)
- Tacc3 (transforming, acidic coiled-coil containing protein 3)
- Tubd1 (tubulin, delta 1)
- Tubg2 (tubulin, gamma 2)

Genes annotated directly: located in, ISS; ISO (6):
Ahi1, Apc, Arhgef7, B9d1, Ppp1r12a, Rilpl1

Genes annotated directly: located in, ISO (137):
- Alpk1 (alpha-kinase 1)
- Ankrd26 (ankyrin repeat domain 26)
- Atp6v0d1 (ATPase H+ transporting V0 subunit D1)
- Bbs7 (Bardet-Biedl syndrome 7)
- Bicd1 (BICD cargo adaptor 1)
- Bicd2 (BICD cargo adaptor 2)
- Bicdl1 (BICD family like cargo adaptor 1)
- C2cd3 (C2 domain containing 3 centriole elongation regulator)
- Cabcoco1 (ciliary associated calcium binding coiled-coil 1)
- Cadps2 (calcium dependent secretion activator 2)
- Cby1 (chibby 1, beta catenin antagonist)
- Ccdc14 (coiled-coil domain containing 14)
- Ccdc146 (coiled-coil domain containing 146)
- Ccdc15 (coiled-coil domain containing 15)
- Ccdc178 (coiled-coil domain containing 178)
- Ccdc28b (coiled coil domain containing 28B)
- Ccdc57 (coiled-coil domain containing 57)
- Ccdc66 (coiled-coil domain containing 66)
- Ccdc77 (coiled-coil domain containing 77)
- Ccdc85b (coiled-coil domain containing 85B)
- Ccdc88a (coiled-coil and HOOK domain protein 88A)
- Ccdc92 (coiled-coil domain containing 92)
- Ccnb2 (cyclin B2)
- Ccnf (cyclin F)
- Ccp110 (centriolar coiled-coil protein 110)
- Ccsap (centriole, cilia and spindle-associated protein)
- Cdc16 (cell division cycle 16)
- Cdc27 (cell division cycle 27)
- Cdh23 (cadherin-related 23)
- Cdip1 (cell death-inducing p53 target 1)
- Cetn3 (centrin 3)
- Cfap144 (cilia and flagella associated protein 144)
- Ckap2 (cytoskeleton associated protein 2)
- Clip1 (CAP-GLY domain containing linker protein 1)
- Cntln (centlein)
- Cntrob (centrobin, centriole duplication and spindle assembly protein)
- Cpap
- Ctag2 (cancer/testis antigen 2)
- Dctn3 (dynactin subunit 3)
- Dctn6 (dynactin subunit 6)
- Ddx3x (DEAD-box helicase 3, X-linked)
- Dnajb3 (DnaJ heat shock protein family (Hsp40) member B3)
- Dync1h1 (dynein cytoplasmic 1 heavy chain 1)
- Dync1i2 (dynein cytoplasmic 1 intermediate chain 2)
- Dynlt2b (dynein light chain Tctex-type 2B)
- Dzip1 (DAZ interacting zinc finger protein 1)
- Etl4 (enhancer trap locus 4)
- Fam110a (family with sequence similarity 110, member A)
- Fam161a (FAM161 centrosomal protein A)
- Gen1 (GEN1 structure-specific endonuclease)
- Gle1 (GLE1 RNA export mediator)
- Gli2 (GLI family zinc finger 2)
- Gsk3b (glycogen synthase kinase 3 beta)
- H2ac1 (H2A clustered histone 1)
- H2ac10 (H2A clustered histone 10)
- H2ac12 (H2A clustered histone 12)
- H2ac18 (H2A clustered histone 18)
- H2ac20 (H2A clustered histone 20)
- H2ac21 (H2A clustered histone 21)
- H2ac23 (H2A clustered histone 23)
- H2ac25 (H2A clustered histone 25)
- H2ac4 (H2A clustered histone 4)
- H2aj (H2A.J histone)
- H2ax (H2A.X variant histone)
- Hap1 (huntingtin-associated protein 1)
- Haus2 (HAUS augmin like complex subunit 2)
- Haus3 (HAUS augmin-like complex, subunit 3)
- Hist1h2ac (histone cluster 1 H2A family member C)
- Hist1h2af (histone cluster 1 H2A family member F)
- Hist1h2ah (histone cluster 1 H2A family member H)
- Hist1h2ai (histone cluster 1, H2ai)
- hist1h2ail2 (histone cluster 1, H2ai-like2)
- Hist1h2al1 (histone cluster 1 H2A family like 1)
- Hist1h2an (histone cluster 1, H2an)
- Hist2h2aa2 (histone cluster 2 H2A family member A2)
- Hmmr (hyaluronan-mediated motility receptor)
- Hsf1 (heat shock transcription factor 1)
- Hyls1 (HYLS1, centriolar and ciliogenesis associated)
- Ift22 (intraflagellar transport 22)
- Ift27 (intraflagellar transport 27)
- Ift38 (intraflagellar transport 38)
- Ift46 (intraflagellar transport 46)
- Ift52 (intraflagellar transport 52)
- Ift54 (intraflagellar transport 54)
- Ift70a1 (intraflagellar transport 70A1)
- Ift81 (intraflagellar transport 81)
- Ints6l (integrator complex subunit 6 like)
- Itsn2 (intersectin 2)
- Kif13a (kinesin family member 13A)
- Kif23 (kinesin family member 23)
- Kif3a (kinesin family member 3a)
- Kif3b (kinesin family member 3B)
- LOC100910554 (histone H2A type 1-like)
- Map1s (microtubule-associated protein 1S)
- Marcks (myristoylated alanine rich protein kinase C substrate)
- Mcrs1 (microspherule protein 1)
- Mecp2 (methyl CpG binding protein 2)
- Mtus2 (microtubule associated scaffold protein 2)
- Neurod4 (neuronal differentiation 4)
- Nudt21 (nudix hydrolase 21)
- Nup93 (nucleoporin 93)
- Ofd1 (Ofd1 centriole and centriolar satellite protein)
- Pclaf (PCNA clamp associated factor)
- Pde4b (phosphodiesterase 4B)
- Plekha7 (pleckstrin homology domain containing A7)
- Poc1b (POC1 centriolar protein B)
- Poln (DNA polymerase nu)
- Ppp1r35 (protein phosphatase 1, regulatory subunit 35)
- Prkaca (protein kinase cAMP-activated catalytic subunit alpha)
- Prkacb (protein kinase cAMP-activated catalytic subunit beta)
- Prkar1a (protein kinase cAMP-dependent type I regulatory subunit alpha)
- Prkar2a (protein kinase cAMP-dependent type II regulatory subunit alpha)
- Procr (protein C receptor)
- Proser3 (proline and serine rich 3)
- Rabl2 (RAB, member of RAS oncogene family like 2)
- Rad51d (RAD51 paralog D)
- Ranbp1 (RAN binding protein 1)
- Ranbp1l1 (RAN binding protein 1 like 1)
- Rap1gap2 (RAP1 GTPase activating protein 2)
- Rmdn1 (regulator of microtubule dynamics 1)
- Rtraf (RNA transcription, translation and transport factor)
- Skp1 (S-phase kinase-associated protein 1)
- Slain2 (SLAIN motif family, member 2)
- Slc1a4 (solute carrier family 1 member 4)
- Snx10 (sorting nexin 10)
- Spatc1 (spermatogenesis and centriole associated 1)
- Stx1b (syntaxin 1B)
- Tbc1d31 (TBC1 domain family, member 31)
- Tedc2 (tubulin epsilon and delta complex 2)
- Tex12 (testis expressed 12)
- Tmem67 (transmembrane protein 67)
- Ttll5 (tubulin tyrosine ligase like 5)
- Vps4a (vacuolar protein sorting 4 homolog A)
- Vps4b (vacuolar protein sorting 4 homolog B)
- Washc1 (WASH complex subunit 1)
- Wrap73 (WD repeat containing, antisense to TP73)
- Wrn (WRN RecQ like helicase)

Genes annotated directly: located in, IEA; ISO (175):
Alms1, Pibf1, Ecpas, Haus7, Cct8, Cdk2, Arl2bp, Fbxl7, Tchp, Cep70, Dctn5, Klhl21, Ift56, Cep76, C1h10orf90, Cenpf, Odf2l, Cep290, Mvb12a, Psen1, Kifap3, Prkar2b, Tubgcp2, Dtl, Uvrag,
Nup62, Kif24, Efhc1, Haus1, Fez1, Pcna, Cep41, Sdccag8, Dnai1, Zfyve19, Myo18b, Tubgcp4, Espl1, Nek1, Cenatac, Bod1, Haus4, Rab11fip3, Cspp1, Rab34, Sclt1, Fsd1, Cep162, Tcp1, Mkks,
Kat2b, Twsg1, Mib1, Ndn, Usp20, Clasp1, Ppp1r42, Sncg, Chd3, Clic4, Phf1, Fbf1, Rbbp6, Mapre1, Spast, Rttn, Dync2i1, Traf5, Kiz, Cct5, Cep128, Cep112, Birc7, Stox1, Ccdc42,
Tubgcp3, Ski, Pcgf5, Pcnt, Crocc, Csnk1a1, Cct4, Poc1a, Cep126, Cdc42, Dynll1, Katnb1, Tubgcp5, Rgcc, Cfap58, Dcaf12, Cntrl, Ttc39a, Nek2, Enkd1, Cdk6, Tpgs1, Haspin, Psen2, Ctdp1,
Mphosph9, Dync2i2, Katna1, Chd4, Haus6, Bbs1, Cep72, Txndc9, Slf1, Kif20b, Kifc3, Actr1a, Ssx2ip, Tubgcp6, Tapt1, Ift74, Ttc8, Polr3h, Ift140, Axin2, Erc1, Ppp4r3b, Mastl, 4933427D14Rikl, Stil,
Nme4, Eef1akmt3, Ercc6l2, Kat2a, Cep68, Rab3ip, Bbs4, Sass6, Ndrg1, Wdr62, Nek6, Rpgr, Ccdc13, Ift88, Pkhd1, Pja2, Sgo1, Trip4, Cep192, Rrp7a, Crmp1, Pdcd6ip, Rps7, Usp50, Rabep2,
Tube1, Ist1, Rad18, Tedc1, Dynll2, Mark4, Ift57, Actr1b, Dhx9, Cep55, Bccip, Nphp4, Dctn4, Ccdc141, Nedd1, Cep89, Nckap5l, Cetn1, Hepacam2, Atm, Ppp2r5a, Ddx11, Rpgrip1l, Slc16a1, Tbcd

Genes annotated directly: located in, ISS; IEA; ISO (58):
Arl2, Arl3, Atf5, Aunip, B9d2, Bcl2l1, Brca2, Ccdc22, Ccdc61, Ccdc8, Ccdc81, Ccnb1, Cdc25b, Cdk1, Cdk5rap2, Cdk5rap3, Cdkl5, Chek1, Cib1, Ctnnb1, Cul3, Cul7, Cyld, Dclre1b, Dctn1,
Dync2li1, Exoc4, Flcn, Git1, Gnai2, Gnai3, Hnrnpu, Hspa1a, Hspa1b, Ilk, Khdc3, Klhl22, Limk2, Mak, Map7d1, Mks1, Nfs1, Obsl1, Pard6a, Plk4, Poc5, Rab8a, Rilpl2, Rita1, Saxo6,
Sirt2, Ska1, Ska3, Tent5c, Tesk1, Tp53, Uxt, Wdr35

Genes annotated directly: is active in, IBA | located in, IEA; ISO (37):
Akap9, Akna, Arhgef10, Brsk2, Calm1, Calm2, Calm3, Ccdc38, Ccdc88b, Cdc14a, Cep120, Cep135, Cep20, Cep43, Cep57, Cep85, Cfap96, Ckap2l, Ckap5, Haus5, Haus8, Hook3, Ift20, Ift80, Kif2a,
Lrrc45, Lrrcc1, Map3k11, Mplkip, Mzt1, Mzt2, Ninl, Numa1, Pafah1b1, Rock2, Ttc12, Xrcc2

Genes annotated directly: located in, IEA (61):
Ajuba, Arfgef2, Birc6, Camk2b, Ccdc187, Cep104, Cep83l1, Clasp2, Clic5, Diaph1, Dyrk3, Fam110b, Fam110c, Fbxl13, Fign, Flii, Ift70a2, Katnal1, Kif15, Kifc1, Kmt2e, Lats1, Lats2, Lrwd1, Mad1l1,
Magi2, Map2k1, Mapk1, Mcph1, Mllt11, Neil1, Nek7, Nek8, Nr3c1, Nsfl1c, Nubp2, Nudcd2, Odf1, Pak1, Ppp4c, Pskh1, Ptk2, Ptpn20, Rabgap1, Rabl3, Rassf1, Rassf7, Ruvbl1, Saxol1, Scyl1,
Septin1, Ska2, Slmap, Spdl1, Tbccd1, Tmub1, Topbp1, Tsg101, Ttc28, Ubxn2b, Yes1

Genes annotated directly: is active in, ISO (8):
Filip1l, Stk3, Spag6l, Dtx4, Fbxo41, Marchf7, Pfdn1, Trim32

Genes annotated directly: is active in, IBA (9):
Ccdc88c, Kif2c, Hook1, AABR07025089.1, Aurkc, AABR07055527.1, Calml3, Aurkb, Cep83

Genes annotated directly: is active in, ISO | located in, IEA; ISO (4):
Cep170, Cep350, Iqcb1, Nin

Genes annotated directly: is active in, IBA | located in, IEA (4):
Dynlrb2, Cep57l1, Kif2b, Cetn4

Genes annotated directly: colocalizes with, IEA | located in, ISO (7):
Atp6v1d Relb Nek9 Camsap3 Abraxas2 Cep131 Camsap2

Genes annotated directly: is active in, IBA | located in, ISS; IEA; ISO (15):
Tubg1, Map10, Cep295, Nde1, Spmip4, Unc119, Nme7, Npm1, Plk3, Zfyve26, Ccdc116, Brsk1, Cep44, Luzp1, Odf2

Shown not to apply (1):
- Cc2d1a (coiled-coil and C2 domain containing 1A): located in, ISO

Further genes annotated to more specific terms (45):
Aldob, Bbs2, Bbs5, Bbs9, Bnip2, Ccdc112, Ccdc18, Cenpu, Cep85l, Cfap263, Cfap53, Cstpp1, Dlgap5, Emd, Exoc7, Fam184a, Flot1, Fnip2, Kansl1, Kirrel2, Knstrn, Krt18, Lck, Lrrc49, Micall1,
Misp, Nr0b1, Patj, Pax2, Pik3r5, Prkcq, Rac1, Spag5, Spag9, Spout1, Tex9, Tiam1, Tln1, Tmem201, Tmem63a, Tnks2, Tpgs2, Trappc14, Trat1, Zmynd10

GO term: centrosome
A structure comprised of a core structure (in most organisms, a pair of centrioles) and peripheral material from which a microtubule-based structure, such as a spindle apparatus, is organized. Centrosomes occur close to the nucleus during interphase in many eukaryotic cells, though in animal cells it changes continually during the cell-division cycle.
Identifier: GO:0005813
Parent terms: is a microtubule organizing center
Child terms with annotated genes: pericentriolar material (24); centrosomal corona (1); spindle pole centrosome (18); centriolar satellite (76)
